# GOBP_NEGATIVE_REGULATION_OF_NITRIC_OXIDE_CGMP_MEDIATED_SIGNAL_TRANSDUCTION

Organism: Mus musculus
Source: MSigDB 2026.2.Mm, GO biological process

negative regulation of nitric oxide-cGMP mediated signal transduction

Members (9):
- Pde5a (phosphodiesterase 5A, cGMP-specific)
- Gm45837
- Cygb (cytoglobin)
- Nos3 (nitric oxide synthase 3, endothelial cell)
- Spr (sepiapterin reductase)
- Spink1 (serine peptidase inhibitor, Kazal type 1)
- Thbs1 (thrombospondin 1)
- Vegfa (vascular endothelial growth factor A)
- Cbs (cystathionine beta-synthase)

Exact source: GO:0141151
